NOP15
Saccharomyces cerevisiae, YeastEnrichr library PPI Hubs BioGRID 2018

Set type: interaction partners of the named gene

Genes (176):
ACT1, ARX1, BEM2, BFR1, BRE5, BRX1, BUD20, CBF5, CCR4, CIC1, CMR1, DBP10, DBP9, DHH1, DIM1, DNL4, DRS1, EBP2, ENP1, ERB1, FCF2, FPR3, FPR4, GAR1, GCN5,
GIS2, HAS1, HSP82, IMP3, IMP4, IPI3, ITS2-1, ITS2-2, JIP5, KRE33, KRR1, LCP5, LOC1, LSM12, MAK11, MAK16, MAK21, MAK5, MCK1, MMS22, MPP10, MPT5, MRT4, MTR4, MYO1,
NAB2, NHP2, NIP7, NOC2, NOC3, NOC4, NOG1, NOG2, NOP1, NOP10, NOP12, NOP13, NOP14, NOP15, NOP16, NOP2, NOP4, NOP53, NOP56, NOP58, NOP7, NOP9, NSA1, NSA2, NSR1,
NUG1, ORC1, PBS2, PNO1, PRP43, PUF2, PUF3, RAI1, RAT1, RDN25-1, RDN25-2, RDN58-1, RDN58-2, REA1, RIX1, RIX7, RLP24, RLP7, RPC82, RPF1, RPF2, RPL10, RPL11A, RPL12B, RPL13A,
RPL13B, RPL14A, RPL14B, RPL16B, RPL17B, RPL18B, RPL19B, RPL1A, RPL1B, RPL20A, RPL20B, RPL22A, RPL23A, RPL24B, RPL25, RPL26A, RPL26B, RPL27A, RPL27B, RPL28, RPL3, RPL30, RPL31A, RPL31B, RPL33A,
RPL35A, RPL36B, RPL38, RPL4A, RPL4B, RPL5, RPL6A, RPL7A, RPL8A, RPL8B, RPP1, RPS13, RPS16B, RPS1A, RPS2, RPS24A, RPS28A, RPS6A, RPS6B, RPS8A, RRP1, RRP12, RRP14, RRP15, RRP17,
RRP5, RRP9, RRS1, RSA3, RSA4, SBP1, SDA1, SDCBP2, SMT3, SNU13, SOF1, SPB1, SPB4, SSF1, SSF2, STM1, TIF6, TWF1, UBP3, URB1, UTP10, UTP14, UTP20, UTP30, XRN1,
YTM1
